# positive regulation of response to wounding

Organism: Homo sapiens
Source: Harmonizome dataset GO Biological Process Annotations 2023
Set type: biological process
Association: gene-biological process associations from curated gene annotations
Measurement: association by literature curation

Any process that activates or increases the frequency, rate or extent of response to wounding. (Gene Ontology, GO_1903036)

Genes (28):
CLDN1, HRAS, DUOX2, VTN, CNTF, PTN, MDK, DUOX1, KANK1, OCLN, ACTG1, CLEC7A, REG3G, DMTN, PTK2, MYLK, SCARF1, PRKCE, ARFGEF1, ANXA1, ADRA2A, INSL3, ITGB1, CLDN4, GRN,
REG3A, HBEGF, CLDN3

Link: http://amigo.geneontology.org/amigo/term/GO_1903036
